Organism: Homo sapiens
Source: CellMarker 2.0
Tissue: Olfactory neuroepithelium
Condition: normal

Marker genes (5):
- CXCL14 (C-X-C motif chemokine ligand 14): experiment (PMID 32066986)
- KRT5 (keratin 5): experiment (PMID 32066986)
- MEG3 (maternally expressed 3): experiment (PMID 32066986)
- SOX2 (SRY-box transcription factor 2): experiment (PMID 32066986)
- TP63 (tumor protein p63): experiment (PMID 32066986)

Cell type: Horizontal basal cell, Olfactory neuroepithelium
Cell Ontology: CL:0002169
Papers: Single cell analysis of olfactory neurogenesis and differentiation in adult humans. Nature neuroscience 2020 (PMID 32066986)
